hatching variant
Caenorhabditis elegans, WormBase phenotype annotations

Variations in the ability of an animal to emerge from the protective egg shell compared to control animals.

Identifier: WBPhenotype:0000048
Parent terms: is a embryonic development variant
Child terms with annotated genes: failure to hatch (61); delayed hatching (5)

Genes whose perturbation gives this phenotype (23):
- ama-1 (DNA-directed RNA polymerase II subunit RPB1): (RNAi) WBPaper00044530
- C36B1.14 (Cysteine-rich PDZ-binding protein): (RNAi) WBPaper00044530
- daao-1 (D-amino-acid oxidase): (allele) WBPaper00040844
- ddo-1 (D-aspartate oxidase 1;FAD dependent oxidoreductase domain-containing protein): (allele) WBPaper00040844
- ddo-2 (D-aspartate oxidase 2): (allele) WBPaper00040844
- ddo-3 (D-aspartate oxidase 3): (allele) WBPaper00040844
- emb-9 (Collagen alpha-1(IV) chain): (allele) WBPaper00001894
- ftt-2 (14-3-3 domain-containing protein;14-3-3-like protein 2): (RNAi) WBPaper00005079
- gsp-1 (Serine/threonine-protein phosphatase PP1-alpha): (RNAi) WBPaper00006218
- gsp-2 (Serine/threonine-protein phosphatase PP1-beta): (RNAi) WBPaper00006218
- let-2 (Collagen alpha-2(IV) chain): (allele) WBPaper00001894
- mei-2 (Meiotic spindle formation protein 2): (allele) WBPaper00032438
- oma-1 (CCCH-type zinc finger protein oma-1): (RNAi) WBPaper00037776
- oma-2 (CCCH-type zinc finger protein oma-2): (RNAi) WBPaper00037776
- par-5 (14-3-3 domain-containing protein;14-3-3-like protein 1): (RNAi) WBPaper00005079
- ppfr-1 (Serine/threonine-protein phosphatase 4 regulatory subunit 1): (allele) WBPaper00032438
- rbx-1 (RING-box protein 1): (RNAi) WBPaper00006218
- rpb-11 (putative DNA-directed RNA polymerase II subunit RPB11): (RNAi) WBPaper00044530
- rpb-2 (DNA-directed RNA polymerase II subunit RPB2): (RNAi) WBPaper00044530
- rpb-3 (DNA-directed RNA polymerase RpoA/D/Rpb3-type domain-containing protein): (RNAi) WBPaper00044530
- rpb-7 (DNA-directed RNA polymerase II subunit RPB7): (RNAi) WBPaper00044530
- rpb-8 (putative DNA-directed RNA polymerases I, II, and III subunit RPABC3): (RNAi) WBPaper00044530
- ula-1 (NEDD8-activating enzyme E1 regulatory subunit): (RNAi) WBPaper00044530

Further genes annotated to more specific terms (64):
lpr-3 let-523 gsk-3 him-3 mex-3 nhr-60 EEED8.3 lin-9 frm-1 mel-26 pph-4.2 hlh-28 mei-1 spv-1 him-5 ppfr-4 puf-7 rpb-5 puf-5 mbk-2 pph-4.1 tbx-8 hch-1 glp-1 Y39G10AR.11
arp-1 gna-1 hmp-2 zyg-9 csnk-1 pho-1 Y18D10A.29 tbg-1 phm-2 pat-11 hlh-29 par-4 unc-116 him-10 snx-3 sel-8 pkc-3 gspd-1 cogc-1 mdt-15 rnt-1 vab-19 spe-11 puf-6 pold-1
emb-4 ify-1 rad-51 ooc-3 bli-4 sup-42 spe-3 ppfr-2 ooc-5 unc-45 fat-2 drh-3 F25B3.5 K04F10.8
